# embryonic/larval optic lobe

Organism: Drosophila melanogaster
Source: Alliance of Genome Resources curated wild-type expression

Region of the embryonic or larval brain that contains the neuroepithelial cells that will give rise to the adult optic lobe, and the larval optic neuropil that processes visual information in the larva.

Genes expressed here (136):
- bi (bifid): (third instar larval stage, in situ reporter) PMID:9108065; (third instar larval stage, transcript expression) PMID:1741374
- mthl8 (methuselah-like 8): (third instar larval stage, RNA in situ) PMID:22711569
- mir-252 (mir-252 stem loop): (third instar larval stage, RNA in situ) PMID:23107381
- gcm (glial cells missing): (third instar larval stage, RNA in situ) PMID:16242405; (third instar larval stage, immunohistochemistry) PMID:16242405
- klu (klumpfuss): (third instar larval stage, in situ reporter) PMID:9272953; (third instar larval stage, RNA in situ) PMID:9272953
- Eaat1 (Excitatory amino acid transporter 1): (third instar larval stage, northern) PMID:9989583
- Sps1 (Selenophosphate synthetase 1): (third instar larval stage, RNA in situ) PMID:10444382
- mGluR (metabotropic Glutamate Receptor): (third instar larval stage, immunohistochemistry) PMID:11536189
- Vdup1 (Vitamin D[[3]] up-regulated protein 1): (third instar larval stage, immunohistochemistry) PMID:18262515
- AdoR (Adenosine receptor): (third instar larval stage, RNA in situ) PMID:17368195
- swm (second mitotic wave missing): (third instar larval stage, RNA in situ) PMID:18245841
- Acf (ATP-dependent chromatin assembly factor large subunit): (larval stage, immunohistochemistry) PMID:20843858
- ct (cut): (third instar larval stage, in situ reporter) PMID:7789769
- repo (reversed polarity): (wandering third instar larval stage, in situ reporter) PMID:9584098
- wech (wech): (third instar larval stage, RNA in situ) PMID:18069688
- ase (asense): (third instar larval stage, immunohistochemistry) PMID:8565817; (third instar larval stage, RNA in situ) PMID:2510998; 1 more
- Idgf2 (Imaginal disc growth factor 2): (third instar larval stage, RNA in situ) PMID:9847235
- Actbeta (Activin-beta): (third instar larval stage, RNA in situ) PMID:18171686
- VGlut (Vesicular glutamate transporter): (wandering third instar larval stage, immunohistochemistry) PMID:18302156; (wandering third instar larval stage, in situ reporter) PMID:18302156
- sinu (sinuous): (wandering third instar larval stage, in situ reporter) PMID:9584098
- su(Hw) (suppressor of Hairy wing): (third instar larval stage, immunohistochemistry) PMID:23884443
- eEF2 (eukaryotic translation elongation factor 2): (wandering third instar larval stage, in situ reporter) PMID:19633663; (third instar larval stage, in situ reporter) PMID:31690598
- Cdk1 (Cyclin-dependent kinase 1): (third instar larval stage, RNA in situ) PMID:12186645
- Ntan1 (N-terminal amidohydrolase 1): (pupal stage, in situ reporter) PMID:22351615
- SoxN (SoxNeuro): (third instar larval stage, immunohistochemistry) PMID:11731252
- Abi (Abelson interacting protein): (third instar larval stage, immunohistochemistry) PMID:19675132
- tutl (turtle): (third instar larval stage, RNA in situ) PMID:19686588
- tnc (tenectin): (third instar larval stage, RNA in situ) PMID:20152825
- TfAP-2 (Transcription factor AP-2): (third instar larval stage, RNA in situ) PMID:9867351
- not (non-stop): (larval stage, RNA in situ) PMID:11182084; (larval stage, in situ reporter) PMID:11182084
- tld (tolloid): (third instar larval stage, RNA in situ) PMID:7813777
- hts (hu li tai shao): (third instar larval stage, immunohistochemistry) PMID:21128303
- miple1 (midkine and pleiotrophin 1): (third instar larval stage, RNA in situ) PMID:25380037
- Gli (Gliotactin): (pupal stage, in situ reporter) PMID:22351615
- Dgkepsilon (Diacyl glycerol kinase epsilon): (third instar larval stage, RNA in situ) PMID:11336805
- ttk (tramtrack): (wandering third instar larval stage, in situ reporter) PMID:9584098
- nrv2 (nervana 2): (larval stage, in situ reporter) PMID:22351615
- ac (achaete): (embryonic stage, RNA in situ) PMID:3607875
- vkg (viking): (wandering third instar larval stage, in situ reporter) PMID:9584098
- dac (dachshund): (third instar larval stage, immunohistochemistry) PMID:10660675
- mthl10 (methuselah-like 10): (third instar larval stage, RNA in situ) PMID:22711569
- robo3 (roundabout 3): (wandering third instar larval stage, immunohistochemistry) PMID:15525663
- Mmp2 (Matrix metalloproteinase 2): (third instar larval stage, RNA in situ) PMID:11967260; (third instar larval stage, RT-PCR) PMID:11967260; 1 more
- Dll (Distal-less): (larval stage, immunohistochemistry) PMID:26472170
- br (broad): (pupal stage P5(i), immunohistochemistry) PMID:9647692; (third instar larval stage L2, immunohistochemistry) PMID:9647692; 9 more
- drl (derailed): (third instar larval stage, immunohistochemistry) PMID:9767102; (third instar larval stage, immunohistochemistry) PMID:17652353; 1 more
- ChAT (Choline acetyltransferase): (larval stage, in situ reporter) PMID:21525293
- lncRNA:Hsromega (Heat shock RNA omega): (third instar larval stage, RNA in situ) PMID:8641048
- Rich (RIC1 homolog): (third instar larval stage, in situ reporter) PMID:21835342
- grh (grainy head): (larval stage, in situ reporter) PMID:9343437; (larval stage, immunohistochemistry) PMID:9343437
- ex (expanded): (wandering third instar larval stage, in situ reporter) PMID:9584098
- gcm2 (gcm2): (third instar larval stage, RNA in situ) PMID:16242405
- scro (scarecrow): (wandering third instar larval stage, RNA in situ) PMID:31950355
- tau (tau): (larval stage, western) PMID:11578871
- Pka-C3 (Protein kinase, cAMP-dependent, catalytic subunit 3): (larval stage, in situ reporter) PMID:8601490
- polo (polo): (larval stage, northern) PMID:1660828
- Su(H) (Suppressor of Hairless): (third instar larval stage, immunohistochemistry) PMID:21146517
- Gprk2 (G protein-coupled receptor kinase 2): (wandering third instar larval stage, in situ reporter) PMID:29565247
- hbs (hibris): (third instar larval stage, immunohistochemistry) PMID:11684662; (third instar larval stage, RNA in situ) PMID:11684662
- nerfin-1 (nervous fingers 1): (third instar larval stage, in situ reporter) PMID:28242614; (third instar larval stage, immunohistochemistry) PMID:28242614
- Gug (Grunge): (third instar larval stage, immunohistochemistry) PMID:11792320
- salm (spalt major): (wandering third instar larval stage, in situ reporter) PMID:9584098
- tok (tolkin): (third instar larval stage, northern) PMID:7813777
- spi (spitz): (third instar larval stage, immunohistochemistry) PMID:20724446; (embryonic stage, in situ reporter)
- Kap3 (Kinesin associated protein 3): (third instar larval stage, RNA in situ) PMID:12381871
- mnb (minibrain): (larval stage, immunohistochemistry) PMID:7857639
- Ptp69D (Protein tyrosine phosphatase 69D): (third instar larval stage, immunohistochemistry) PMID:10230791
- bun (bunched): (third instar larval stage, in situ reporter)
- Tet (Ten-Eleven Translocation (TET) family protein): (larval stage, in situ reporter) PMID:26816380
- Pka-C1 (Protein kinase, cAMP-dependent, catalytic subunit 1): (wandering third instar larval stage, in situ reporter) PMID:9584098
- dlg1 (discs large 1): (third instar larval stage, immunohistochemistry) PMID:18501681
- Idgf4 (Imaginal disc growth factor 4): (third instar larval stage, transcript expression) PMID:9847235
- corto (corto): (wandering third instar larval stage, in situ reporter) PMID:9584098
- scrt (scratch): (embryonic stage 17, in situ reporter) PMID:28305845; (embryonic stage 14, in situ reporter) PMID:28305845; 5 more
- TBPH (TAR DNA-binding protein-43 homolog): (larval stage, immunohistochemistry) PMID:19379745
- slp1 (sloppy paired 1): (third instar larval stage, RNA in situ) PMID:22178246
- robo2 (roundabout 2): (wandering third instar larval stage, immunohistochemistry) PMID:15525663
- gogo (golden goal): (third instar larval stage, RNA in situ) PMID:18341990
- mars (mars): (third instar larval stage, RNA in situ) PMID:15261830
- dpn (deadpan): (third instar larval stage, immunohistochemistry) PMID:22038743
- eEF1alpha1 (eukaryotic translation elongation factor 1 alpha 1): (wandering third instar larval stage, in situ reporter) PMID:9584098
- Dmtn (Dementin): (prepupal stage P1, in situ reporter) PMID:23409049; (third instar larval stage, in situ reporter) PMID:23409049
- robo1 (roundabout 1): (third instar larval stage, in situ reporter) PMID:35348658; (wandering third instar larval stage, immunohistochemistry) PMID:15525663
- Nrt (Neurotactin): (larval stage, immunohistochemistry) PMID:2120047
- Atg1 (Autophagy-related 1): (larval stage, immunohistochemistry) PMID:18636236; (third instar larval stage, immunohistochemistry) PMID:21589871
- Calr (Calreticulin): (third instar larval stage, RNA in situ) PMID:14508319
- 5-HT2A (5-hydroxytryptamine (serotonin) receptor 2A): (third instar larval stage, in situ reporter) PMID:17443822
- mir-124 (mir-124 stem loop): (third instar larval stage, in situ reporter) PMID:22378639
- lin-52 (lin-52): (third instar larval stage, RNA in situ) PMID:22178095
- moody (moody): (pupal stage, in situ reporter) PMID:22351615
- Nf1 (Neurofibromin 1): (third instar larval stage, immunohistochemistry) PMID:21949657
- Egfr (Epidermal growth factor receptor): (third instar larval stage, RNA in situ) PMID:1730394
- RecQ4 (RecQ4 helicase): (third instar larval stage, in situ reporter) PMID:18755177
- l(1)sc (lethal of scute): (embryonic stage, RNA in situ) PMID:3607875
- Eb1 (Eb1): (wandering third instar larval stage, in situ reporter) PMID:9584098
- pnt (pointed): (third instar larval stage, immunohistochemistry) PMID:22038743
- cpo (couch potato): (wandering third instar larval stage, in situ reporter) PMID:9584098
- Ddc (Dopa decarboxylase): (larval stage, in situ reporter) PMID:9343437; (third instar larval stage, in situ reporter) PMID:16168982
- vari (varicose): (larval stage, immunohistochemistry) PMID:18847477
- glob1 (globin 1): (third instar larval stage, RNA in situ) PMID:26426154; (third instar larval stage, immunohistochemistry) PMID:26426154
- Idgf3 (Imaginal disc growth factor 3): (third instar larval stage, RNA in situ) PMID:9847235
- RapGAP1 (Rap GTPase activating protein 1): (third instar larval stage, immunohistochemistry) PMID:19602393; (third instar larval stage, in situ reporter) PMID:19602393; 1 more
- futsch (futsch): (third instar larval stage, in situ reporter) PMID:19602393
- Idgf1 (Imaginal disc growth factor 1): (third instar larval stage, RNA in situ) PMID:9847235
- Cam (Calmodulin): (wandering third instar larval stage, in situ reporter) PMID:9584098
- for (foraging): (third instar larval stage, in situ reporter) PMID:30303018
- Kr (Kruppel): (third instar larval stage, in situ reporter) PMID:24009394
- Ent2 (Equilibrative nucleoside transporter 2): (larval stage, RNA in situ) PMID:20371825
- Rab11 (Rab11): (third instar larval stage, immunohistochemistry) PMID:19039786
- tll (tailless): (embryonic stage 17, RNA in situ) PMID:10357938; (embryonic stage 16, RNA in situ) PMID:10357938; 3 more
- ft (fat): (larval stage, transcript expression) PMID:1959133
- dimm (dimmed): (larval stage, in situ reporter) PMID:22351615
- bbg (big bang): (wandering third instar larval stage, RNA in situ) PMID:16423565
- sbb (scribbler): (larval stage, RNA in situ) PMID:10880478
- pk (prickle): (wandering third instar larval stage, immunohistochemistry) PMID:21276947
- ato (atonal): (third instar larval stage, in situ reporter) PMID:10774724
- insc (inscuteable): (second instar larval stage, in situ reporter) PMID:21146517; (third instar larval stage, in situ reporter) PMID:21146517
- Gdh (Glutamate dehydrogenase): (third instar larval stage, RNA in situ) PMID:10992165
- sdk (sidekick): (third instar larval stage, RNA in situ) PMID:29361567
- Psn (Presenilin): (third instar larval stage, immunohistochemistry) PMID:19519249
- Dg (Dystroglycan): (wandering third instar larval stage, immunohistochemistry) PMID:17215867
- Ten-m (Tenascin major): (wandering third instar larval stage, immunohistochemistry) PMID:9142491
- Snr1 (Snf5-related 1): (third instar larval stage, immunohistochemistry) PMID:12645932
- lft (lowfat): (third instar larval stage, RNA in situ) PMID:19710173
- pros (prospero): (larval stage, in situ reporter)
- Hey (Hairy/E(spl)-related with YRPW motif): (third instar larval stage, immunohistochemistry) PMID:20040486
- rho-5 (rhomboid-5): (third instar larval stage, RNA in situ) PMID:21439629
- sca (scabrous): (late third instar larval stage, in situ reporter) PMID:12324947
- so (sine oculis): (larval stage, in situ reporter) PMID:17785526; (embryonic stage 14, in situ reporter) PMID:17785526; 3 more
- Cph (Chronophage): (embryonic stage, in situ reporter) PMID:36069896
- sNPF (short neuropeptide F precursor): (larval stage, immunohistochemistry) PMID:18803813; (late third instar larval stage, in situ reporter) PMID:19565664; 1 more
- elav (embryonic lethal abnormal vision): (second instar larval stage, in situ reporter) PMID:21146517; (third instar larval stage, in situ reporter) PMID:21146517
- daw (dawdle): (third instar larval stage, RNA in situ) PMID:18171686
- erm (earmuff): (third instar larval stage, in situ reporter) PMID:21708145
- Nna1 (Nna1 carboxypeptidase): (third instar larval stage, in situ reporter) PMID:20620870
- woc (without children): (third instar larval stage, RNA in situ) PMID:10993670

Further genes annotated to more specific terms (90):
Vsx1, geminin, dap, Treh, scrib, CadN, Hs6st, ap, cno, E(Pc), asp, E(spl)m8-HLH, Octbeta1R, bdl, slp2, apolpp, NijA, CycE, upd1, RPA3, run, Hsepi, wor, brk, aop,
l(3)mbt, Nop56, stg, RfC4, clu, arm, twit, NetB, Delta, RpL30, dup, Gat, Jheh2, dpp, fra, Fs(2)Ket, fj, klg, N, D, sli, Tom, Lim3, rho, amn,
E(spl)m5-HLH, Optix, lncRNA:CR42862, RpL10Ab, bsh, E(spl)mgamma-HLH, acj6, dock, Alk, shg, GLS, Chrac-16, toy, rst, zld, hth, lama, ogre, Dys, H, fz, Patj, vvl, neur, sqh,
Fas3, trn, eIF3b, CG14434, Met, ey, Pura, Ctps, dally, Hs2st, Stat92E, esg, dome, CycB, Apc2

Identifier: FBbt:00001930
Synonyms: larval optic lobe
Parent terms: is a multi-tissue structure; part of larval protocerebrum
Child terms with annotated genes: medulla anlage (34); lamina anlage (42); lobula anlage (2); lobula plate anlage (4); larval optic anlage (91); larval optic lobe compartment (1); optic neuroblast (28); optic lobe neuroepithelial cell (23)
